Organism: Homo sapiens
Source: ChEA3 tissue library, pancreas
Content: genes co-expressed with the factor in samples of this tissue

Co-expressed genes (300):
CKMT2 BOLA3P3 MUC2 CDX1 CCL25 C17orf78 RBMY2TP XPNPEP2 RP11-77K12.7 PHGR1 TLX1 POGLUT2P1 MALRD1 RP11-281B1.2 KLK15 NOS2 OR2G1P RNF43 RP11-188P8.3 RP11-320J16.1 C3orf85 UBE2V2P1 AC010086.1 RP11-407N8.4 PTPRO
ASTL AXIN2 CH17-39B16.5 AC255093.1 RHOT1P2 NXPH4 KRT20 ANKRD20A11P RP11-666F17.2 OXER1 MYO1A CYP51A1P3 YBX2 RBMY2EP RP11-379K17.9 GPA33 ZNF511-PRAP1 RP11-507F16.1 WASF1P1 VARS2 NKD1 RP11-11L12.2 PRAP1 ASNSP6 RP11-1267H10.4
NBPF20 RP11-43P8.2 NOX1 CTD-2218K11.3 ARMC5 BTNL3 PRKCZ RP11-546M4.1 APCDD1 PAGE4 MOGAT2 SELENBP1 TCAP ENPP3 CSN1S2AP NF1P1 PRR27 RP11-810K23.10 LIX1 HAAO RP11-810K23.9 SDAD1P4 OR4N3P PRR9 CSN2
TTBK1 OR6V1 MUCL1 STATH ANKRD26P3 UCP1 SLC9A2 TMEM114 ZKSCAN7P1 SMPX STARD3 RP11-294C11.11 DKK4 HRH3 ATP5PDP2 RP11-54I5.1 CCN3 PCSK4 RP4-718P11.1 FGF3 NF1P2 RP11-294C11.7 ODAM IGHVIII-20-2 RP1-203C2.2
EPHB3 TMEM150B GNAL LRP4 TPM3P8 SYT6 CTC-447K7.1 RP11-744J10.2 RPS10P21 UBE2V1P11 CTD-2233C11.3 RP11-545E8.1 OR11J5P RPS29P12 ZAP70 RP11-1037D22.1 CTB-95D12.1 ASPSCR1 CHRNA6 CDK15 FCAMR OR4N4 HPS4 KCNQ1 KRTAP6-2
AC171558.1 AC136352.3 RP11-495P10.4 PLCZ1 RP11-144C9.1 SLC45A2 ATP5PBP5 RBFOX1 OR7E101P SLC26A10P NF1P9 DPEP1 NOTUM TMEM132C DNAH9 TRABD2A RP11-290L7.3 ACY3 NDFIP1P1 KCNJ5 KREMEN1 ERC2 ANO9 AC010086.5 HSPA12A
RP11-185J20.2 CA4 CDK11B PNISR CHCHD4P2 OLFM3 RGS13 RP11-82O2.2 CYP4F29P RP11-1036F1.1 EMX1 OR11K1P TWIST2 ANP32BP3 RIMS3 S100A11P1 SULT1A2 RP11-413N13.1 C11orf98P1 KRTAP21-1 MYADML2 PRYP2 RPL6P2 POLN LEF1
SLC7A9 MYH7B LRCOL1 BRME1 DKK3 ITGA8 GUCY2C ARHGAP11B HOXB4 ENO1P2 XIRP2 CES2 CLDN5 SETD6P1 SULT2B1 LRRFIP1P1 RP11-535E8.2 ETV4 HDAC1P1 GOLIM4 SCML1 RASL11B SULT1A3 NFAM1 KRT18P5
URAD MPND DEFB136 TTC29 MTND5P40 MISP CRYGN BSX C20orf204 KIF21B HSD11B2 DDAH2 ATP6V0CP1 TRHDE RP11-200A13.3 TATDN2P3 RP13-228J13.6 RP11-665E10.3 CYP4F12 TBXT KRTAP6-3 CLUH PGBDF PRSS56 AGXT2
CSNK2A3 COL6A4P2 CC2D1A CDK11A TIMM44 IGHV3-22 AC136896.2 RP11-378I6.2 GPR15 GULOP AC005178.1 ITPR2 LARP7P1 WNT16 HEPN1 VDR KIF16B PLEKHA5 YTHDF1P1 SGCG KRTAP22-2 CASZ1 GATA1 GRIK4 MKI67
IGHV3-6 KCNA10 ANKRD26 PHF14 RP11-1236K1.11 TNFRSF1B ANPEP ZNF663P GPR15LG HYI SETP21 NTM FLT3LG ESRRA PRP4K AC022819.1 CCL15 TMEM229A QTRT1 TTLL7 SPRN NCLN RP11-315O8.1 RP11-627K11.3 ST8SIA2
ASPNAT RP11-928F19.3 SMARCA4 NKAIN2 PTMAP1 ADCK5 TKFC RP11-438E8.2 HMGB1P29 COLGALT2 KIAA2013 RP1-308E4.1 OR2AO1P GRAPL RBBP8NL LRRC45 RP11-467P22.5 ANKFN1 BUD31P2 IQCH ROBO3 COX6CP18 DMRT2 PELP1 PIF1

Transcription factor: SP5 (Sp5 transcription factor)
